Organism: Homo sapiens
Source: miEAA, NPInter precursor

microRNAs (1):
hsa-mir-421

microRNA set: RP11-700P18.1
